Organism: Homo sapiens
Source: Enrichr library PFOCR Pathways 2023
Set type: genes read from a pathway figure of a published paper
Resource: https://pfocr.wikipathways.org/

Genes (89):
FUBP1, ZNF217, GSR, DNAJA2, PKD1, SESN1, PTEN, SUMO1, PHF20, BAG1, VIM, SCPEP1, AGR2, CEP170, PDK1, PRDX1, MDM4, TMEM97, RFFL, LGALS3BP, SH3RF2, DPYSL2, TXN, PSMA7, CTNNB1,
GSTP-PS, BRCA1, CENPK, P4HB, ORM1, HSPB1, TP73, RPTOR, POU2F1, G6PDX, SAA1, PLK1, HSPA2, SERPING1, GSTP1, ARF4, MYH9, KRT8, GSTP2, E4F1, SERINC3, TMSB4X, RNF38, SRSF1, RBFOX2,
CAPN1, TNFRSF10A, CALU, STC2, TPI1, KDM5B, AR, EIF4G1, IGF2BP1, NACA, NFATC4, NOP56, SAA2, MLF2, ACTBL2, PIGR, CD74, ESR1, KIF24, YPEL3, PTBP1, SMYD2, ENO1B, TP53, MYC,
UVRAG, RBM38, TNFRSF10B, TRP73, ZFP217, G6PD, MDK, CARS1, KRT17, TMSB10, SERPINE1, ANXA2, ENO1, CEP55

Set: PMC7072578 F2
Study: PMC7072578
